Organism: Homo sapiens
Source: miEAA, miRBase Seed family mature

microRNAs (1):
hsa-miR-4708-3p

microRNA set: GCAAGGC
